microRNA set: mir-3689
Species: Homo sapiens
Database: miEAA, miRBase Family precursor

microRNAs (7):
hsa-mir-3689a, hsa-mir-3689b, hsa-mir-3689c, hsa-mir-3689d-1, hsa-mir-3689d-2, hsa-mir-3689e, hsa-mir-3689f
